# Nanog (Nanog homeobox)

Organism: Mus musculus
Source: TransmiR v3, ChIP-seq

Level 1: binding at a predicted promoter (458):
mmu-mir-7673, mmu-mir-486a, mmu-mir-451b, mmu-mir-26a-2, mmu-mir-5112, mmu-mir-6380, mmu-mir-466c-3, mmu-mir-298, mmu-mir-1197, mmu-mir-7656, mmu-mir-669b, mmu-mir-7687, mmu-mir-467a-6, mmu-mir-8116, mmu-mir-497a, mmu-mir-323, mmu-mir-3108, mmu-mir-7035, mmu-mir-378d, mmu-mir-7025, mmu-mir-7091, mmu-mir-152, mmu-mir-100, mmu-mir-6367, mmu-mir-12205,
mmu-mir-290b, mmu-mir-1933, mmu-mir-5120, mmu-mir-6373, mmu-mir-669a-11, mmu-mir-7227, mmu-mir-98, mmu-mir-669f, mmu-mir-3471-1, mmu-mir-196a-1, mmu-mir-669a-3, mmu-mir-1905, mmu-mir-466c-2, mmu-mir-145b, mmu-mir-7019, mmu-mir-1943, mmu-mir-6352, mmu-mir-12181, mmu-mir-7074, mmu-mir-7088, mmu-mir-467a-1, mmu-mir-3470a, mmu-mir-1195, mmu-mir-3113, mmu-mir-7003,
mmu-mir-99b, mmu-mir-449b, mmu-mir-5124b, mmu-mir-1945, mmu-mir-764, mmu-mir-146b, mmu-mir-6349, mmu-mir-29a, mmu-mir-762, mmu-mir-7658, mmu-mir-10a, mmu-mir-380, mmu-mir-6347, mmu-mir-9-3, mmu-mir-299a, mmu-mir-6914, mmu-mir-6537, mmu-mir-5615-1, mmu-mir-3106, mmu-mir-669o, mmu-mir-1970, mmu-mir-7031, mmu-mir-297a-4, mmu-mir-3089, mmu-mir-3473h,
mmu-mir-669a-2, mmu-mir-3099, mmu-mir-122b, mmu-mir-804, mmu-mir-193b, mmu-mir-6358, mmu-mir-7011, mmu-mir-467a-2, mmu-mir-486b, mmu-mir-3079, mmu-mir-6925, mmu-mir-1893, mmu-mir-7077, mmu-mir-12191, mmu-mir-6769b, mmu-mir-101a, mmu-mir-700, mmu-mir-466b-3, mmu-mir-708, mmu-mir-124-1, mmu-mir-6539, mmu-mir-1948, mmu-mir-770, mmu-mir-196b, mmu-mir-5108,
mmu-mir-6935, mmu-mir-8099-1, mmu-mir-3074-2, mmu-mir-34c, mmu-mir-26a-1, mmu-mir-466b-4, mmu-mir-1931, mmu-mir-702, mmu-mir-467a-5, mmu-mir-5710, mmu-mir-695, mmu-mir-5103, mmu-mir-466b-1, mmu-mir-6365, mmu-let-7a-2, mmu-mir-1906-1, mmu-mir-669a-10, mmu-mir-7688, mmu-mir-297b, mmu-mir-12197, mmu-mir-467a-3, mmu-mir-669d-2, mmu-mir-5126, mmu-mir-449c, mmu-mir-7659,
mmu-mir-7002, mmu-mir-142a, mmu-mir-187, mmu-mir-6383, mmu-mir-1928, mmu-mir-674, mmu-mir-466n, mmu-mir-1932, mmu-mir-1231, mmu-mir-467a-9, mmu-mir-7653, mmu-mir-466e, mmu-mir-1963, mmu-mir-24-2, mmu-mir-124-3, mmu-mir-497b, mmu-mir-449a, mmu-mir-3074-1, mmu-mir-365-2, mmu-mir-296, mmu-mir-1190, mmu-mir-1901, mmu-mir-759, mmu-mir-681, mmu-mir-505,
mmu-mir-466f-3, mmu-mir-466b-7, mmu-mir-23a, mmu-mir-1900, mmu-mir-1942, mmu-mir-574, mmu-mir-7118, mmu-mir-5132, mmu-mir-6926, mmu-mir-467b, mmu-mir-3620, mmu-mir-1970b, mmu-mir-543, mmu-mir-12184, mmu-mir-12201, mmu-mir-669a-7, mmu-mir-6949, mmu-mir-669a-8, mmu-mir-1668, mmu-mir-6989, mmu-mir-466g, mmu-mir-682, mmu-mir-466h, mmu-mir-5615-2, mmu-mir-6939,
mmu-mir-16-1, mmu-mir-652, mmu-mir-335, mmu-mir-181c, mmu-mir-3103, mmu-mir-7004, mmu-mir-329, mmu-mir-7241, mmu-mir-125a, mmu-mir-7685, mmu-mir-7657, mmu-mir-1970c, mmu-mir-5131, mmu-mir-141, mmu-mir-135b, mmu-mir-5129, mmu-mir-6372, mmu-mir-326, mmu-mir-8091, mmu-mir-6973b, mmu-mir-8120, mmu-mir-7093, mmu-mir-6957, mmu-mir-6391, mmu-mir-193a,
mmu-mir-466p, mmu-mir-466a, mmu-mir-935, mmu-mir-12192, mmu-mir-7211, mmu-mir-342, mmu-mir-1898, mmu-mir-181b-1, mmu-mir-29b-1, mmu-mir-8110, mmu-mir-190b, mmu-mir-7040, mmu-mir-12204, mmu-mir-6386, mmu-mir-34b, mmu-mir-669g, mmu-mir-8109, mmu-mir-667, mmu-mir-12182, mmu-mir-5135, mmu-mir-3095, mmu-mir-873a, mmu-mir-3473c, mmu-mir-155, mmu-mir-130c,
mmu-mir-666, mmu-mir-669c, mmu-mir-181a-1, mmu-mir-1983, mmu-mir-135a-1, mmu-mir-101c, mmu-mir-7055, mmu-mir-212, mmu-mir-876, mmu-mir-466b-6, mmu-mir-132, mmu-mir-6405, mmu-mir-7045, mmu-mir-3965, mmu-let-7g, mmu-mir-7226, mmu-mir-467e, mmu-mir-669h, mmu-mir-692-3, mmu-mir-6395, mmu-mir-9b-3, mmu-mir-3059, mmu-mir-669a-12, mmu-mir-6362, mmu-mir-6940,
mmu-mir-7220, mmu-mir-12180, mmu-mir-758, mmu-mir-669a-5, mmu-mir-7085, mmu-mir-3078, mmu-mir-12193, mmu-mir-7229, mmu-mir-6356, mmu-mir-5136, mmu-mir-6376, mmu-mir-466b-5, mmu-mir-15a, mmu-mir-5624, mmu-mir-129-2, mmu-mir-1a-2, mmu-mir-6995, mmu-mir-5119, mmu-mir-7076, mmu-mir-467a-8, mmu-mir-6955, mmu-mir-7217, mmu-mir-7047, mmu-mir-122, mmu-mir-1247,
mmu-mir-592, mmu-mir-195a, mmu-mir-1968, mmu-mir-6906, mmu-mir-205, mmu-mir-365-1, mmu-mir-669d, mmu-mir-126a, mmu-let-7e, mmu-mir-879, mmu-mir-133a-1, mmu-mir-6969, mmu-mir-6540, mmu-mir-1936, mmu-mir-6982, mmu-mir-7215, mmu-mir-1912, mmu-mir-379, mmu-mir-8099-2, mmu-mir-692-2, mmu-mir-6963, mmu-mir-2861, mmu-mir-12186, mmu-mir-713, mmu-mir-12202,
mmu-mir-675, mmu-mir-200c, mmu-mir-7239, mmu-mir-466b-8, mmu-mir-718, mmu-mir-199a-2, mmu-mir-467h, mmu-mir-6236, mmu-mir-3083, mmu-mir-12185, mmu-mir-12194, mmu-mir-3552, mmu-mir-6396, mmu-mir-5127, mmu-mir-466d, mmu-mir-6377, mmu-mir-12189, mmu-mir-6410, mmu-mir-12196, mmu-mir-467a-7, mmu-mir-12206, mmu-mir-669m-2, mmu-mir-12199, mmu-mir-6933, mmu-let-7f-2,
mmu-mir-6896, mmu-mir-139, mmu-mir-8105, mmu-mir-8111, mmu-mir-297c, mmu-mir-6962, mmu-mir-684-2, mmu-mir-27a, mmu-mir-378c, mmu-mir-669i, mmu-mir-30b, mmu-mir-6404, mmu-mir-12187, mmu-mir-338, mmu-mir-1934, mmu-mir-138-2, mmu-mir-687, mmu-mir-8090, mmu-mir-5627, mmu-mir-7212, mmu-mir-6335, mmu-mir-6369, mmu-mir-7218, mmu-mir-466m, mmu-mir-6401,
mmu-mir-3083b, mmu-mir-760, mmu-mir-467d, mmu-mir-448, mmu-mir-670, mmu-mir-669k, mmu-mir-1271, mmu-mir-669a-1, mmu-mir-5620, mmu-mir-218-2, mmu-mir-694, mmu-mir-7235, mmu-mir-466b-2, mmu-mir-466l, mmu-mir-669m-1, mmu-mir-9b-2, mmu-mir-1962, mmu-mir-669a-6, mmu-mir-466o, mmu-mir-6915, mmu-let-7i, mmu-mir-466f-2, mmu-mir-6374, mmu-mir-3960, mmu-mir-3097,
mmu-mir-1191b, mmu-mir-466f-1, mmu-mir-3102, mmu-mir-669e, mmu-mir-3086, mmu-mir-7a-2, mmu-mir-3058, mmu-mir-669p-2, mmu-mir-26b, mmu-mir-5106, mmu-mir-7216, mmu-mir-467a-10, mmu-mir-297a-2, mmu-mir-5101, mmu-mir-7057, mmu-mir-7671, mmu-mir-7224, mmu-mir-214, mmu-mir-124-2, mmu-mir-297a-3, mmu-mir-6546, mmu-mir-467a-4, mmu-mir-6394, mmu-mir-10b, mmu-mir-701,
mmu-mir-126b, mmu-mir-7005, mmu-mir-546, mmu-mir-292b, mmu-mir-7679, mmu-mir-6416, mmu-mir-3109, mmu-mir-6932, mmu-mir-680-2, mmu-mir-467c, mmu-mir-184, mmu-mir-6348, mmu-mir-7032, mmu-mir-129-1, mmu-mir-3063, mmu-mir-1264, mmu-mir-7676-2, mmu-mir-7223, mmu-mir-1946b, mmu-mir-669p-1, mmu-mir-5104b, mmu-mir-6378, mmu-mir-7578, mmu-mir-6956, mmu-mir-204,
mmu-mir-6385, mmu-mir-6398, mmu-mir-1911, mmu-mir-1298, mmu-mir-6481, mmu-mir-6399, mmu-mir-669a-9, mmu-mir-181d, mmu-mir-7666, mmu-mir-3060, mmu-mir-137, mmu-mir-466c-1, mmu-mir-6420, mmu-mir-7044, mmu-mir-1902, mmu-mir-495, mmu-mir-8107, mmu-mir-669l, mmu-mir-6413, mmu-mir-669a-4, mmu-mir-3065, mmu-mir-3569, mmu-mir-12188, mmu-mir-669j, mmu-mir-7117,
mmu-mir-3967, mmu-mir-7078, mmu-mir-6927, mmu-mir-411, mmu-mir-6991, mmu-mir-34a, mmu-mir-7242, mmu-mir-1897

Level 2: binding at a promoter supported by high-throughput data (397):
mmu-mir-6960, mmu-let-7a-1, mmu-mir-92b, mmu-mir-6976, mmu-mir-18b, mmu-mir-7060, mmu-mir-6996, mmu-mir-7008, mmu-mir-7066, mmu-mir-6910, mmu-mir-7655, mmu-mir-190a, mmu-mir-7043, mmu-mir-324, mmu-mir-1938, mmu-mir-3092, mmu-mir-367, mmu-mir-7665, mmu-mir-8102, mmu-mir-331, mmu-mir-721, mmu-mir-107, mmu-mir-1198, mmu-mir-676, mmu-mir-6971,
mmu-mir-5121, mmu-mir-542, mmu-mir-7661, mmu-mir-7068, mmu-mir-697, mmu-mir-1929, mmu-mir-7041, mmu-mir-6715, mmu-mir-291a, mmu-mir-5134, mmu-mir-7648, mmu-mir-1967, mmu-mir-5113, mmu-mir-302d, mmu-mir-6946, mmu-mir-6897, mmu-mir-6913, mmu-mir-761, mmu-mir-8104, mmu-mir-693, mmu-mir-7082, mmu-mir-690, mmu-mir-6368, mmu-mir-6945, mmu-mir-6930,
mmu-mir-1927, mmu-mir-6904, mmu-mir-7064, mmu-mir-3075, mmu-mir-6418, mmu-mir-532, mmu-mir-698, mmu-mir-5130, mmu-mir-6516, mmu-mir-6907, mmu-let-7f-1, mmu-mir-8115, mmu-mir-219a-2, mmu-mir-3474, mmu-mir-704, mmu-mir-30e, mmu-mir-1982, mmu-mir-7083, mmu-mir-7668, mmu-mir-7059, mmu-mir-7036a, mmu-mir-295, mmu-mir-877, mmu-mir-5098, mmu-mir-8118,
mmu-mir-1291, mmu-mir-350, mmu-mir-103-1, mmu-mir-351, mmu-mir-8114, mmu-mir-7038, mmu-mir-872, mmu-mir-6951, mmu-mir-8112, mmu-mir-6899, mmu-mir-340, mmu-mir-7675, mmu-mir-7089, mmu-mir-7009, mmu-mir-1956, mmu-mir-3064, mmu-mir-7079, mmu-mir-6942, mmu-mir-6409, mmu-mir-6902, mmu-mir-9769, mmu-mir-598, mmu-mir-6977, mmu-mir-7053, mmu-mir-6403,
mmu-mir-6371, mmu-mir-491, mmu-mir-361, mmu-mir-7015, mmu-mir-1964, mmu-mir-6967-1, mmu-mir-3066, mmu-mir-6965, mmu-mir-1249, mmu-mir-6968, mmu-mir-1950, mmu-mir-33, mmu-mir-7046, mmu-mir-7080, mmu-mir-1199, mmu-mir-7662, mmu-mir-7670, mmu-mir-7677, mmu-mir-302a, mmu-mir-3076, mmu-mir-7026, mmu-mir-362, mmu-mir-686, mmu-mir-499, mmu-mir-7667,
mmu-mir-6952, mmu-mir-1947, mmu-mir-16-2, mmu-mir-6998, mmu-mir-1191a, mmu-mir-3473d, mmu-mir-7042, mmu-mir-6975, mmu-mir-18a, mmu-mir-7236, mmu-mir-1192, mmu-mir-8100, mmu-mir-210, mmu-mir-8103, mmu-mir-128-1, mmu-mir-450b, mmu-mir-3062, mmu-let-7d, mmu-mir-188, mmu-mir-6241, mmu-mir-3084-1, mmu-mir-6959, mmu-mir-423, mmu-mir-707, mmu-mir-744,
mmu-mir-503, mmu-mir-6993, mmu-mir-6958, mmu-mir-7115, mmu-mir-7672, mmu-mir-709, mmu-mir-7016, mmu-mir-8094, mmu-mir-6964, mmu-mir-7021, mmu-mir-6984, mmu-mir-9-2, mmu-mir-7054, mmu-mir-688, mmu-mir-320, mmu-mir-7663, mmu-mir-130b, mmu-mir-1306, mmu-mir-106a, mmu-mir-28a, mmu-mir-6936, mmu-mir-8092, mmu-mir-6954, mmu-mir-3094, mmu-mir-1839,
mmu-mir-6937, mmu-mir-6921, mmu-mir-7214, mmu-mir-92a-2, mmu-mir-6961, mmu-mir-1843a, mmu-mir-7075, mmu-mir-1981, mmu-mir-719, mmu-mir-6345, mmu-mir-6928, mmu-mir-6990, mmu-mir-7647, mmu-mir-3101, mmu-mir-1955, mmu-mir-148b, mmu-mir-3535, mmu-mir-7652, mmu-mir-24-1, mmu-mir-6392, mmu-mir-6934, mmu-mir-1b, mmu-mir-6997, mmu-mir-5618, mmu-mir-706,
mmu-mir-7084, mmu-mir-7036b, mmu-mir-7243, mmu-mir-5622, mmu-mir-6966, mmu-mir-302b, mmu-mir-7069, mmu-mir-684-1, mmu-mir-130a, mmu-mir-3473e, mmu-mir-8098, mmu-mir-7650, mmu-mir-8101, mmu-mir-7049, mmu-mir-7073, mmu-mir-181b-2, mmu-mir-1949, mmu-mir-7048, mmu-mir-30c-2, mmu-mir-7020, mmu-mir-1966, mmu-mir-6359, mmu-mir-3098, mmu-mir-1843b, mmu-mir-125b-1,
mmu-mir-291b, mmu-mir-21a, mmu-mir-7027, mmu-mir-5133, mmu-mir-5100, mmu-mir-6400, mmu-mir-2137, mmu-mir-1960, mmu-mir-9768, mmu-mir-7030, mmu-mir-1930, mmu-mir-6898, mmu-mir-219b, mmu-mir-7063, mmu-mir-7682, mmu-mir-3104, mmu-mir-8106, mmu-mir-23b, mmu-mir-92a-1, mmu-mir-6911, mmu-mir-7660, mmu-mir-2139, mmu-mir-8093, mmu-mir-6987, mmu-mir-19b-1,
mmu-mir-3084-2, mmu-mir-7071, mmu-mir-7033, mmu-mir-7081, mmu-mir-29b-2, mmu-mir-27b, mmu-mir-6941, mmu-mir-6943, mmu-mir-671, mmu-mir-211, mmu-mir-7013, mmu-mir-692-1, mmu-mir-7092, mmu-mir-6988, mmu-mir-7669, mmu-mir-5625, mmu-mir-6994, mmu-mir-6979, mmu-mir-7116, mmu-mir-103-2, mmu-mir-6912, mmu-mir-6992, mmu-mir-6402, mmu-mir-19b-2, mmu-mir-7061,
mmu-mir-705, mmu-mir-7237, mmu-mir-93, mmu-mir-664, mmu-mir-8108, mmu-mir-301a, mmu-mir-7b, mmu-mir-5125, mmu-mir-3061, mmu-mir-6948, mmu-mir-7065, mmu-mir-6901, mmu-mir-17, mmu-mir-20b, mmu-mir-7022, mmu-mir-186, mmu-mir-3077, mmu-mir-3618, mmu-mir-5123, mmu-mir-7225, mmu-mir-6967-2, mmu-mir-140, mmu-mir-7034, mmu-mir-7067, mmu-mir-450a-2,
mmu-mir-6938, mmu-mir-6931, mmu-mir-363, mmu-mir-7037, mmu-mir-293, mmu-mir-5116, mmu-mir-7017, mmu-mir-3057, mmu-mir-1951, mmu-mir-6922, mmu-mir-3067, mmu-mir-450a-1, mmu-mir-106b, mmu-mir-3082, mmu-mir-301b, mmu-mir-5124a, mmu-mir-25, mmu-mir-6916, mmu-mir-22, mmu-mir-6917, mmu-mir-3473g, mmu-mir-5621, mmu-mir-6947, mmu-mir-19a, mmu-mir-7028,
mmu-mir-294, mmu-mir-1894, mmu-mir-322, mmu-mir-7651, mmu-mir-7052, mmu-mir-330, mmu-mir-20a, mmu-mir-151, mmu-mir-678, mmu-mir-5122, mmu-mir-339, mmu-mir-6918, mmu-mir-292a, mmu-mir-6900, mmu-mir-290a, mmu-mir-30a, mmu-mir-7051, mmu-mir-466q, mmu-mir-7000, mmu-mir-6986, mmu-mir-1892, mmu-mir-7070, mmu-mir-6407, mmu-mir-6905, mmu-mir-7023,
mmu-mir-7050, mmu-mir-181a-2, mmu-mir-6908, mmu-mir-191, mmu-mir-5619, mmu-mir-101b, mmu-mir-500, mmu-mir-1896, mmu-mir-3088, mmu-mir-15b, mmu-mir-30d, mmu-mir-3091, mmu-mir-185, mmu-mir-147, mmu-mir-7090, mmu-mir-7674, mmu-mir-1907, mmu-mir-1958, mmu-mir-6929, mmu-mir-3971, mmu-mir-6903, mmu-mir-6920, mmu-mir-7a-1, mmu-mir-29c, mmu-mir-7119,
mmu-mir-302c, mmu-mir-5114, mmu-mir-148a, mmu-mir-28c, mmu-mir-343, mmu-mir-7219, mmu-mir-5128, mmu-mir-6541, mmu-mir-7238, mmu-mir-5617, mmu-mir-501, mmu-mir-488, mmu-mir-3068, mmu-mir-7024, mmu-mir-6970, mmu-mir-32, mmu-mir-425, mmu-mir-3069, mmu-mir-30c-1, mmu-mir-3572, mmu-mir-677, mmu-mir-7001
